Organism: Homo sapiens
Source: KEA3, PhosphoSitePlus 2021 library
Content: substrates from PhosphoSitePlus

Substrates (8):
BAK1, BCAR1, FGFR1, MET, PAK1, PTK2, RUFY1, TNK2

Kinase: BMX (BMX non-receptor tyrosine kinase)
